Organism: Candida parapsilosis CDC317
Source: Gene Ontology annotations
Aspect: biological process
Evidence codes: IEA electronic annotation

Genes annotated directly (3):
- CPAR2_205730 (fructose-2,6-bisphosphatase): acts upstream of or within, IEA
- CPAR2_106310 (bifunctional fructose-2,6-bisphosphate 2-phosphatase/6-phosphofructo-2-kinase): acts upstream of or within, IEA
- CPAR2_209330 (uncharacterized protein): acts upstream of or within, IEA

GO term: fructose 2,6-bisphosphate metabolic process
The chemical reactions and pathways involving fructose 2,6-bisphosphate. The D enantiomer is an important regulator of the glycolytic and gluconeogenic pathways. It inhibits fructose 1,6-bisphosphatase and activates phosphofructokinase.
Identifier: GO:0006003
Synonyms: fructose 2,6-bisphosphate metabolism
Parent terms: is a organophosphate metabolic process; is a carbohydrate derivative metabolic process
